septum primum development
Homo sapiens, miEAA, miRPathDB GO Biological process mature

microRNAs (3):
- hsa-miR-95-5p
- hsa-miR-148a-3p
- hsa-miR-130a-3p
